trimming of second mannose on A branch (GO:0036512)
Homo sapiens, miEAA, GO Annotations indirect mature

microRNAs (3):
- hsa-miR-1-3p
- hsa-miR-125b-5p
- hsa-miR-335-5p
